# ALTANSERIN

Organism: Homo sapiens
Source: Probes & Drugs

Targets (13):
- FTL (ferritin light chain): biochemical pActivity 4.85
- CYP1A2 (cytochrome P450 family 1 subfamily A member 2): biochemical pActivity 4.8
- HPGD (15-hydroxyprostaglandin dehydrogenase): biochemical pActivity 4.85
- CYP2D6 (cytochrome P450 family 2 subfamily D member 6 (gene/pseudogene)): biochemical pActivity 5.0
- CYP3A4 (cytochrome P450 family 3 subfamily A member 4): biochemical pActivity 4.9
- RORC (RAR related orphan receptor C): biochemical pActivity 4.97
- ADRA2C (adrenoceptor alpha 2C): biochemical pActivity 6.62
- ADRA1A (adrenoceptor alpha 1A): biochemical pActivity 8.3
- HTR2C (5-hydroxytryptamine receptor 2C): biochemical pActivity 7.4
- HTR2A (5-hydroxytryptamine receptor 2A): inhibitor, antagonist; biochemical pActivity 9.52; cellular pActivity 8.82
- DRD2 (dopamine receptor D2): biochemical pActivity 7.21
- HTR1A (5-hydroxytryptamine receptor 1A): biochemical pActivity 5.8
- CYP2C9 (cytochrome P450 family 2 subfamily C member 9): biochemical pActivity 4.6
